Phylloscopus chloronotus: curated Gene Ontology annotations
Source: UniProt-GOA
Evidence codes: ISS sequence or structural similarity

absorption of visible light (biological process, GO:0016038)
- SWS2 (G-protein coupled receptors family 1 profile domain-containing protein): involved in, ISS
